Organism: Homo sapiens
Source: miEAA, miRPathDB GO Biological process mature

microRNAs (2):
- hsa-miR-144-5p
- hsa-miR-135a-5p

microRNA set: regulation of angiotensin-activated signaling pathway
